# positive regulation of prolactin secretion

Organism: Rattus norvegicus
Source: Gene Ontology annotations
Aspect: biological process
Evidence codes: IDA direct assay; IMP mutant phenotype

Any process that activates or increases the frequency, rate or extent of prolactin secretion.

Genes annotated directly (4):
- Abat (4-aminobutyrate aminotransferase): involved in, IMP PMID:4043235
- Egfr (epidermal growth factor receptor): involved in, IDA PMID:6195656
- Mir7b (microRNA 7b): involved in, IMP PMID:28710248
- Nmu (neuromedin U): involved in, IDA PMID:28874765

Identifier: GO:1902722
Synonyms: up regulation of prolactin secretion; up-regulation of prolactin secretion; upregulation of prolactin secretion
Parent terms: is a positive regulation of protein secretion; is a positive regulation of peptide hormone secretion
Regulates: positively regulates prolactin secretion
